Organism: Homo sapiens
Source: Harmonizome dataset COSMIC Cell Line Gene Mutation Profiles
Set type: cell line
Association: gene-cell line associations by mutation of gene in cell line
Measurement: gene mutation by data aggregation

Genes (492):
A4GNT, ABCA13, ABCA7, ABCD4, ABCG5, ABRAXAS1, ACSL6, ACTL6A, ACTR6, ADAM19, ADAMTS17, ADAMTS3, ADAMTSL2, ADAMTSL3, ADGRG6, ADSS2, AFAP1, AGA, AGFG1, AGGF1, AGXT2, AHDC1, AHRR, AKR7L, ALG9,
ALPK1, AMBRA1, ANKEF1, ANKRD11, ANKRD26, ANKRD45, ANKRD62, ANO1, ANXA6, AP2A2, APBB1IP, APOF, ARHGAP25, ARHGAP28, ARMC10, ARMC3, ARMC5, ASGR2, ASTN2, ATF1, ATP12A, ATP2C2, ATP6V0D2, ATP7B, ATP9A,
BBS1, BDP1, BEST1, BICRA, BMPR1A, BRAT1, BRD1, BTBD2, BYSL, C1QTNF3, C2CD3, CA12, CABYR, CAMSAP3, CAMTA2, CAPN2, CAPN5, CCDC102B, CCDC144CP, CCDC78, CCT5, CDC25B, CDH1, CDHR2, CDK5RAP1,
CDK5RAP2, CELSR3, CENPE, CEP152, CES2, CFAP184, CHMP1B, CIRBP, CLPS, CNGA3, CNTNAP5, COL11A1, COL4A2, COL8A1, COX5A, CPNE1, CPZ, CRELD2, CSTF1, CTDNEP1, CUBN, DCP2, DDR1, DDX4, DENND5B,
DFFA, DHX35, DMC1, DMWD, DNAH3, DNAH5, DNAH6, DNAJC10, DNAJC16, DNAJC6, DRD2, DSG4, DST, DUSP13B, DUSP16, EBF1, ECE2, EEF1D, EFCAB14, ELAPOR2, ELMO1, ELMOD1, ENOX1, EP400, EPPK1,
ERBB3, EREG, ESPNL, ESR1, EVPL, EXOC1, EXPH5, EZH1, F13A1, F2RL1, FAAH2, FADD, FAM13C, FAM193A, FBF1, FBN3, FBXO45, FBXW11, FBXW12, FCHO1, FDXACB1, FGF19, FLAD1, FLG, FMNL3,
FNIP2, FNTA, FOXJ3, FRY, FSCN1, FUCA2, FUT3, GABRA2, GABRB2, GABRB3, GAD1, GADD45GIP1, GHRH, GLT1D1, GMIP, GNAO1, GPRASP1, GPRC6A, GRM1, GSE1, GUCY2C, HAS1, HAUS3, HCN4, HDAC8,
HDAC9, HDC, HELZ, HIVEP2, HLF, HOOK2, HSP90B1, HSPA8, IDI2, IDO2, IMPG1, IMPG2, INTS4, IQGAP2, IRF9, ITGAD, ITGAE, ITGAV, JMJD4, KAT8, KCNC1, KCNE1, KCNK16, KCNQ2, KDM6A,
KIAA1755, KIF20B, KIF26A, KIFC1, KLHL14, KLHL32, KPNA3, KPNA7, KRT84, KRTAP3-1, KTN1-AS1, L3MBTL1, LAMC1, LARP6, LDLR, LOXHD1, LRP2BP, LRRC18, LSM14A, MAF, MAN1A2, MAN2C1, MAP3K14, MAP4, MARCHF5,
MBD5, MCF2L, MED22, METAP2, METTL22, MFRP, MID1IP1, MID2, MME, MMP25, MMP28, MMS22L, MNS1, MROH2A, MSH4, MSRA, MST1R, MTA3, MTCH1, MTFMT, MUC16, MUC20, MUC21, MUC3A, MUC3B,
MUC4, MYBL1, MYBPHL, MYH13, MYO10, MYO3A, MYO7A, NAA16, NAALADL2, NACA, NAMPTP1, NAPSB, NAV1, NAV3, NBPF10, NBPF14, NCKAP5L, NCOA1, NDUFA3, NELL1, NFS1, NHERF4, NID2, NKX6-2, NLRP8,
NPY5R, NR1H4, NRG1, NSUN5, NUDT5, NUP107, NUP155, NUP43, NXPH4, OAS2, OBSCN, OBSL1, OCM2, OPRM1, OR10G7, OR10H4, OR13C4, OR2W3, OR4A15, OR4C15, OR4Q3, OR51S1, OR52B6, OR56A1, OR5B12,
OR5H2, OR5I1, OR6A2, OR8J3, OS9, OVCH1, OXSM, P3H2, PABPC4, PALM2AKAP2, PANK3, PAPPA2, PARP12, PCDH7, PCDHB5, PCDHGA6, PCDHGA8, PDE1B, PDE8B, PELI1, PELP1, PGM2, PIDD1, PINK1, PKDREJ,
PKHD1, PLCD4, PLEC, PLPP1, PNKP, PNPLA4, POGZ, POLR1A, POLR1B, POU4F1, POU6F2, PPAN, PPAN-P2RY11, PPIP5K1, PPP1R18, PPP1R1A, PPRC1, PRDM11, PRDM16, PRKDC, PTGDR, PTGER4, PTPN13, RAB3GAP2, RAB5B,
RABGGTA, RAD17, RAET1G, RAPGEF3, RARB, RASIP1, RBBP6, RBM12, RDH16, RECQL5, RET, RNF216, RNPEPL1, ROBO2, RPL8, RPRD2, RPS6KA2, RRAD, RTL9, RTN4RL1, RTTN, RYR1, SAMD11, SCAND3, SCEL,
SCN1A, SDK2, SEC16A, SEPTIN7P9, SERPINA6, SETD1A, SETDB1, SGSM2, SH3PXD2A, SHCBP1, SKA3, SLAMF6, SLC12A7, SLC16A5, SLC1A1, SLC2A2, SLC30A10, SLC30A3, SLC34A1, SLC44A4, SLC51B, SLC61A1, SLITRK1, SMARCC2, SNX18,
SOHLH2, SP110, SPACA1, SPATA31A6, SPATA31F1, SPEN, SPG11, SPHKAP, SPIB, SPNS2, SQSTM1, SRCAP, SRMS, SSH1, STK24, STK36, STOX2, STX10, SULT2B1, TAP2, TASOR, TBC1D4, TCF12, TCHHL1, TCP11L1,
TERT, TESC, THADA, THSD7A, THSD7B, TIAM1, TICAM2, TLN2, TLR6, TLR8, TMEM131, TMEM151A, TMEM208, TNMD, TNRC18, TNRC6C, TOMM20L, TOMM70, TOR1AIP1, TP53, TP53BP1, TPM1, TPO, TRAPPC13, TRAPPC3L,
TRBV25OR9-2, TRIO, TRIOBP, TRPA1, TSC22D3, TTN, TVP23C, TXNDC11, UBASH3B, UGT3A1, URB1, USP22, USP4, USP40, USP44, USP54, USP9X, WDR27, WNT5B, XIRP1, XIRP2, XRRA1, ZBTB38, ZDHHC20, ZKSCAN1,
ZKSCAN2, ZKSCAN3, ZNF133, ZNF268, ZNF318, ZNF32, ZNF34, ZNF343, ZNF354A, ZNF354B, ZNF43, ZNF467, ZNF487, ZNF621, ZNF627, ZNF823, ZXDA

Gene list: HDQ-P1
cell line derived from breast (Cancer Cell Line Encyclopedia)
